Gene list: nasal
Species: Homo sapiens
Database: Harmonizome dataset GeneRIF Biological Term Annotations
Set type: biological term
Association: gene-biological term associations from literature-supported statements describing functions of genes
Measurement: association by literature curation

Genes (321):
SCGB2A1, CLCA2, CLCN2, PRKCA, BCL10, MUC5AC, IL12A, NES, OPA1, TRPV1, IGHE, TNFSF13B, HIF1A, CCR4, RNASE2, PTGDR, MMP2, NLRP3, POMC, DCBLD2, PTX3, LEPR, IL5, LTF, NOX4,
MDM2, HRAS, SLC15A4, IL1A, MMP7, CIITA, SLC15A1, TFE3, TSLP, NR3C1, BPIFA1, BMI1, FGF2, SOCS3, ERBB2, TP63, TIMP1, LEP, FOS, HYAL2, IL25, CCL13, RNASE3, ALX4, CHRM3,
PTGS2, GSK3A, CADM1, FAS, ALOX15, IFNG, VIM, CXCL10, TRG, MUC1, CLEC7A, CCL17, HLA-DQA1, RETN, HMOX1, HRH4, TFF2, KDR, GSTM1, TNFRSF8, TACSTD2, EPB41L3, KLRC1, KCNJ2, UBA1,
F2RL1, TLR5, P2RY12, SFTPD, IGF1R, AHR, LCN2, OBP2A, HLA-A, IL17B, NCAM1, FOXP3, CCL11, PPARG, NOS3, ITGB1, SCNN1B, RELA, SYK, SERPING1, SFTPA1, GATA3, CXCR1, SLC15A2, NOD1,
RUNX2, PTGDR2, PCSK1, IL18, S100A9, NFKB1, POSTN, IL9, BMP2, FASLG, CDH1, STAT5B, TGFBR1, TGFBR2, MILR1, ELANE, IFIH1, PTGS1, IL4, FHIT, CXCL8, AQP1, CCL26, BSG, IL10,
WFDC2, GZMM, BRAF, IL17RA, CLCN3, ICAM1, IL1B, CDKN2A, NOS1, CD14, TRD, IL33, CLCA1, GJA1, CA9, CRLF2, PRF1, HLA-B, MIR223, SERPINE1, MARVELD2, MYC, VIP, TP73, F13A1,
SOD2, TIMP2, TAC1, HMGB1, TNFSF4, DUOX2, MUC4, PON1, FOXJ1, S100A8, TP53, CD34, HLA-C, MCL1, C5AR1, SELE, UCN, CCR1, MAPK3, STAT3, MMP9, EGFR, RIGI, HLA-DRB1, CHIA,
BCL2, TBX21, CD69, COL26A1, CTSD, SYTL1, ITLN1, HLA-DRA, MUC5B, SFTPB, TLR2, HACE1, TRPA1, FLT1, CALCA, SCGB2A2, MMP10, SOD3, ANG, CCL5, PDCD4, DICER1, KITLG, ADM, STAT6,
TLR7, MMP8, CAMP, CCL7, TNF, ANXA1, NOS2, TLR9, IL19, DEFB103B, CCL23, TERT, ADAM33, CCR3, OSM, IL6R, VEGFA, DEFB4A, AQP5, CDH5, IL13, BRMS1, PRDM1, ALOX12, CTCFL,
HGF, TFAP2A, PEBP1, IFNL1, MED4, MAPK1, RORC, SFTPC, PDE4D, BIRC5, VCAM1, SCNN1G, TSHZ1, IL17A, UGT2A3, GSK3B, TGFB1, PTGDS, MMP1, ERBB4, APOB, WT1, CST1, BAX, COPS5,
SOCS1, GSTT1, ADIPOR1, LGALS1, TNFAIP3, GDF15, TNC, FN1, MUC2, GPR183, IRF7, CHIT1, IL22RA1, PIK3CG, FSCN1, HLA-DQB1, HLA-G, GSTP1, UBE3C, CCL24, PTEN, TLR4, NUTM1, SOD1, ACTG2,
MVP, ICOSLG, BDNF, UGT2A2, CDKN1A, PTGER4, CCN1, UGT2A1, KRT20, CCP110, CCL2, NEWENTRY, C3AR1, HSD11B2, ERBB3, PRG2, CFTR, SLC26A4, IL6, CLDN5, HSD11B1, SLPI, MKI67, SLC15A3, FASN,
ABCB1, SCGB1A1, WNT5A, NOD2, KLRD1, AK7, PTGER2, KRT10, MIR145, CYSLTR1, CXCL1, CSF2, PDGFA, NEUROD1, S100A7, HPSE, TNFRSF1A, NOX1, KRT7, SCNN1A, TLR3
